microRNA set: UQCRC1
Species: Homo sapiens
Database: miEAA, NPInter mature

microRNAs (4):
- hsa-miR-320b
- hsa-miR-183-3p
- hsa-miR-93-3p
- hsa-miR-877-3p
